inflammatory bowel disease 29
Danio rerio, Alliance of Genome Resources disease annotations

An inflammatory bowel disease that has material basis in heterozygous mutation in the INAVA gene on chromosome 1q32.1.

Identifier: DOID:0112155
Synonyms: IBD29
Parent terms: is a inflammatory bowel disease; is a autosomal dominant disease
Evidence codes: IEA electronic annotation

Associated genes (2):
- inavaa (innate immunity activator a): implicated via orthology, IEA based on INAVA (Hsa)
- inavab (innate immunity activator b): implicated via orthology, IEA based on INAVA (Hsa)
